Gene list: PMC10363146-41598 2023 38681 MOESM1 ESM.pdf-488-GMEB1 GMEB1
Species: Homo sapiens
Database: Enrichr library Rummagene transcription factors
Study: PMC10363146
Set type: gene sets mined from supplementary tables of open-access papers
Resource: https://rummagene.com/

Genes (27):
- ABCA9 (ATP binding cassette subfamily A member 9)
- AP4E1 (adaptor related protein complex 4 subunit epsilon 1)
- CD1D (CD1d molecule)
- CD27 (CD27 molecule)
- CXCL5 (C-X-C motif chemokine ligand 5)
- CXCL6 (C-X-C motif chemokine ligand 6)
- CYP19A1 (cytochrome P450 family 19 subfamily A member 1)
- EPOP (elongin BC and polycomb repressive complex 2 associated protein)
- EXT1 (exostosin glycosyltransferase 1)
- FAM181A (family with sequence similarity 181 member A)
- FCHO1 (FCH and mu domain containing endocytic adaptor 1)
- FMO3 (flavin containing dimethylaniline monoxygenase 3)
- GPR176 (G protein-coupled receptor 176)
- JMJD1C (jumonji domain containing 1C)
- KIAA1210 (KIAA1210)
- MELK (maternal embryonic leucine zipper kinase)
- MTA2 (metastasis associated 1 family member 2)
- NLGN4X (neuroligin 4 X-linked)
- NLGN4Y (neuroligin 4 Y-linked)
- NLRC4 (NLR family CARD domain containing 4)
- PLD2 (phospholipase D2)
- SH3GL1 (SH3 domain containing GRB2 like 1, endophilin A2)
- TAP1 (transporter 1, ATP binding cassette subfamily B member)
- TBC1D2B (TBC1 domain family member 2B)
- TGFB2 (transforming growth factor beta 2)
- ZNF217 (zinc finger protein 217)
- ZNF469 (zinc finger protein 469)
